Organism: Homo sapiens
Source: Enrichr library Rummagene kinases
Set type: gene sets mined from supplementary tables of open-access papers
Resource: https://rummagene.com/

Genes (156):
PPARD, PROS1, UBE2G1, TRB, GRB2, MEF2A, FGG, BIK, CPOX, NFATC4, PFKM, BIRC3, PRKACB, ARFIP2, VCAM1, CCL3L1, CCL3, GZMB, NBN, MCM5, EIF4G3, FOXO3, CTNNB1, BTRC, ESR1,
EPHA4, IL6ST, FOSL1, GZMH, NOS2, COL4A2, TFDP1, CCL3L3, NRG1, CHEK1, CD3D, TFDP3, STAT1, MAPK8, CREM, TNFSF13, PSEN1, PDPK1, LCT, DVL1P1, IL12A, CCL18, C3, CALM1, PRKCB,
PRF1, DDX5, CDK4, COL4A5, GNGT1, STAT4, RAPSN, SNAI2, F2R, TNF, PTPN11, APEX1, DVL1, PML, TNFRSF1B, SUFU, EP300, JAK3, PRKAA2, PRKAR1B, MAPK14, HDAC3, BCAR1, RAF1, MBL2,
PPP2CA, RB1, WEE1, ACTA1, TGFB2, MAP3K1, EIF2S1, EIF2S2, CDK2, C5, TEP1, ARFGAP3, VEGFA, IL5, ARPC1A, IL7, GABRA4, PRKCA, PAK2, TP53, PRKAR2B, ARPC5, RELA, WASF1, ARHGEF4,
RCC1, PTPRC, RAB1A, IL4, PLCB1, CD3G, CHUK, PSMD6, PKLR, PDPK2P, APAF1, LIMK1, CREB1, EIF1AX, SIN3A, CD86, HIF1A, PPP3CB, CAPNS1, ADCY1, TPH1, NFKB1, IGF1R, VHL, ACO2,
CD3E, BLVRA, COL4A4, XPO1, IL2RB, CAMK2B, GNAS, GSK3B, SHC1, PECAM1, TRBC2, CDKN1A, CASP3, PPP2R2B, IKBKB, TYK2, EIF1AY, ARHGAP5, EGFR, MAP2K1, STAT3, CDK1, GNAI1, ICAM1, GPX1,
TRBC1, MAFK, AKAP13, HSPA1A, FASLG, ABL1

Gene list: PMC5094973-oncotarget-07-35932-s004.xlsx-c2 Cp Biocarta V4 0 symbols-IKBKB IKBKB
Study: PMC5094973
